# CNS-P53 complex

Organism: Homo sapiens
Source: Harmonizome dataset CORUM Protein Complexes
Set type: protein complex
Association: protein-protein complex associations from curated complexes
Measurement: association by literature curation

Genes (9):
- GPS1 (G protein pathway suppressor 1)
- COPS3 (COP9 signalosome subunit 3)
- COPS7A (COP9 signalosome subunit 7A)
- COPS6 (COP9 signalosome subunit 6)
- COPS5 (COP9 signalosome subunit 5)
- COPS8 (COP9 signalosome subunit 8)
- COPS4 (COP9 signalosome subunit 4)
- TP53 (tumor protein p53)
- COPS2 (COP9 signalosome subunit 2)

Link: http://mips.helmholtz-muenchen.de/genre/proj/corum/complexdetails.html?id=2179
